Organism: Danio rerio
Source: FishEnrichr library Phenotype GeneRIF Predicted zscore
Set type: genes predicted for the term from their co-expression with genes already linked to it

Genes (74):
abrab, ahi1, aicda, aldh1a2, amh, arl6, bbs7, casp2, cc2d2a, cdkl1, cdx1b, cep72, cetn4, cfap53, cftr, clrn1, cpap, crb3a, cxcr2, cyp11a1.2, cyp19a1a, cyp21a2, daw1, dmrt1, dnaaf11,
dnaaf4, drc4, egfra, elavl2, fdx1b, fgf23, fgf5, foxj1a, foxn1, galr2b, gcgrb, gdnfa, ghsra, gsdf, ifng1r, ift56, kcnip3b, kif17, klf2a, lef1, mespaa, mtf1, mul2, musk, myod1,
nphs1, nptx2a, nr5a1a, odad3, opn4xb, p2rx3a, pcdh15a, pgr, piwil1, prok2, pth4, reep6, rnf213a, ruvbl2, rxfp1, scube1, sim1a, slc2a10, smad7, spns2, sycp1, tafazzin, tnni1a, ttll3

Gene set: Leydig cell
